PD092232
Homo sapiens, Probes & Drugs

Targets (5):
- ADRA1A (adrenoceptor alpha 1A): cellular pActivity 7.81
- DRD2 (dopamine receptor D2): cellular pActivity 8.0
- HTR1A (5-hydroxytryptamine receptor 1A): biochemical pActivity 8.11
- HTR2A (5-hydroxytryptamine receptor 2A): cellular pActivity 8.78
- KCNH2 (potassium voltage-gated channel subfamily H member 2): cellular pActivity 6.87
